Organism: Candida albicans SC5314
Source: Gene Ontology annotations
Aspect: molecular function
Evidence codes: IEA electronic annotation

Genes annotated directly (1):
- CAALFM_C204380CA (tetrahydrofolate synthase): enables, IEA

Further genes annotated to more specific terms (6):
ADE1 CAALFM_C305760WA CAALFM_C701280CA GCS1 GSH2 PAN6

GO term: acid-amino acid ligase activity
Catalysis of the ligation of an acid to an amino acid via a carbon-nitrogen bond, with the concomitant hydrolysis of the diphosphate bond in ATP or a similar triphosphate.
Identifier: GO:0016881
Synonyms: peptide synthase activity
Parent terms: is a ligase activity, forming carbon-nitrogen bonds
Child terms with annotated genes: tetrahydrofolylpolyglutamate synthase activity (2); glutamate-cysteine ligase activity (1); glutathione synthase activity (1); pantoate-beta-alanine ligase activity (1); phosphopantothenate--cysteine ligase activity (1); phosphoribosylaminoimidazolesuccinocarboxamide synthase activity (1); dihydrofolate synthase activity (1)
